response to copper ion (GO:0046688)
Caenorhabditis elegans, WormEnrichr library GO Biological Process AutoRIF

Set type: genes linked to the term through PubMed papers that mention both

Genes (12):
hsp-60, eat-5, smf-1, tax-4, skn-1, osm-9, smf-2, prdx-2, daf-16, sod-1, hsp-16.2, lev-10
